Gene set: C20orf114
Species: Homo sapiens
Database: Enrichr library BioPlex 2017
Set type: proteins that physically interact with the named protein or belong to its complex
Resource: http://bioplex.hms.harvard.edu/

Genes (11):
- HBM (hemoglobin subunit mu)
- SNX27 (sorting nexin 27)
- PCK2 (phosphoenolpyruvate carboxykinase 2, mitochondrial)
- TMEM237 (transmembrane protein 237)
- MLLT1 (MLLT1 super elongation complex subunit)
- MLLT3 (MLLT3 super elongation complex subunit)
- ARHGAP12 (Rho GTPase activating protein 12)
- ZCCHC17 (zinc finger CCHC-type containing 17)
- CDKAL1 (CDKAL1 threonylcarbamoyladenosine tRNA methylthiotransferase)
- DDX31 (DEAD-box helicase 31)
- TIMM50 (translocase of inner mitochondrial membrane 50)
